microRNA set: CC2D2A
Species: Homo sapiens
Database: miEAA, miRTarBase mature

microRNAs (17):
hsa-miR-124-3p, hsa-miR-142-5p, hsa-miR-186-5p, hsa-miR-3133, hsa-miR-32-3p, hsa-miR-340-5p, hsa-miR-3672, hsa-miR-4329, hsa-miR-4463, hsa-miR-544a, hsa-miR-555, hsa-miR-5590-3p, hsa-miR-583, hsa-miR-6861-5p, hsa-miR-6864-3p, hsa-miR-873-3p, hsa-miR-92a-3p
